stomatal complex development
Arabidopsis thaliana, Gene Ontology annotations

The process whose specific outcome is the progression of the stomatal complex over time from its formation to the mature structure. The stomatal complex is the stomatal guard cells and their associated epidermal cells.

Identifier: GO:0010374
Parent terms: is a post-embryonic development; is a plant epidermis development
Child terms with annotated genes: stomatal complex morphogenesis (36); stomatal lineage progression (28)
Aspect: biological process
Evidence codes: IBA biological aspect of ancestor; IEA electronic annotation; IGI genetic interaction; IMP mutant phenotype; ISS sequence or structural similarity

Genes annotated directly (27):
- AT5G10310 (EPIDERMAL PATTERNING FACTOR-like protein): involved in, IEA; ISS
- AT3G13898 (EPIDERMAL PATTERNING FACTOR-like protein): involved in, IEA; ISS
- MYC4 (Basic helix-loop-helix (bHLH) DNA-binding family protein): acts upstream of or within, IGI with MYC2, MYC3 PMID:29496884
- AT4G37810 (EPIDERMAL PATTERNING FACTOR-like protein): involved in, IEA; ISS
- AT1G80133 (EPIDERMAL PATTERNING FACTOR-like protein): involved in, IEA; ISS; IBA
- CHAL (allergen-like protein): involved in, IEA; ISS; IBA
- CYCA2;4 (Cyclin A2;4): acts upstream of or within, IGI with CYC3B, CYCA2;1 PMID:21772250
- CLL2 (EPIDERMAL PATTERNING FACTOR-like protein): involved in, IMP PMID:19435754; IEA; IBA
- NRPB3 (DNA-directed RNA polymerase family protein): acts upstream of or within, IMP PMID:26989174
- EPF2 (Putative membrane lipoprotein): acts upstream of or within, IMP PMID:19398336 | involved in, IEA; IBA
- AT1G71866 (EPIDERMAL PATTERNING FACTOR-like protein): involved in, ISS; IBA
- CLL1 (allergen-like protein): involved in, IMP PMID:19435754; IEA; IBA
- STOMAGEN (stomagen): involved in, ISS
- PRAF1 (Regulator of chromosome condensation (RCC1) family with FYVE zinc finger domain-containing protein): involved in, IGI with PRAF1, AT5G12350, AT5G19420, AT5G42140 PMID:35013279
- AT5G10890 (myosin heavy chain-like protein): involved in, IGI with AT4G31805 PMID:37639582
- SPCH (basic helix-loop-helix (bHLH) DNA-binding superfamily protein): acts upstream of or within, IMP PMID:17183265 | involved in, IBA
- PHYB (phytochrome B): acts upstream of or within, IMP PMID:19363093
- BASL (breaking of asymmetry in the stomatal lineage): acts upstream of or within, IMP PMID:19523675
- FMA (basic helix-loop-helix (bHLH) DNA-binding superfamily protein): involved in, IBA
- AT2G16630 (Pollen Ole e 1 allergen and extensin family protein): acts upstream of or within, IMP PMID:28153922
- AT5G42140 (Regulator of chromosome condensation (RCC1) family with FYVE zinc finger domain-containing protein): involved in, IGI with PRAF1, AT5G12350, AT5G19420, AT5G42140 PMID:35013279
- AT5G12350 (Regulator of chromosome condensation (RCC1) family with FYVE zinc finger domain-containing protein): involved in, IGI with PRAF1, AT5G12350, AT5G19420, AT5G42140 PMID:35013279
- MYC3 (Basic helix-loop-helix (bHLH) DNA-binding family protein): acts upstream of or within, IGI with MYC2, MYC4 PMID:29496884
- MYC2 (Basic helix-loop-helix (bHLH) DNA-binding family protein): acts upstream of or within, IGI with MYC4, MYC3 PMID:29496884
- AT5G19420 (Regulator of chromosome condensation (RCC1) family with FYVE zinc finger domain-containing protein): involved in, IGI with PRAF1, AT5G12350, AT5G19420, AT5G42140 PMID:35013279
- MUTE (basic helix-loop-helix (bHLH) DNA-binding superfamily protein): acts upstream of or within, IMP PMID:17183265 | involved in, IBA
- EPF1 (epidermal patterning factor 1): acts upstream of or within, IGI with EPF2 PMID:19398336 | involved in, IEA; IBA

Further genes annotated to more specific terms (45):
AGL16, AT1G27695, AT2G38070, AT2G46810, AT3G04850, AT3G61950, AT4G01460, AT5G65590, ATBRXL2, CDC2, CDKB1;1, CDKB1;2, CKX6, CPC, CYCA2;3, CYCD3;1, CYCD3;2, CYCD3;3, CYCD4;1, CYCD4;2, CYCD6;1, EDM2, ER, ERL1, ERL2,
FLP, GAUT10, GAUT11, GCP2, IBM1, ICE1, MYB100, MYB22, MYB88, PP2C5, RBR1, SCD1, SCRM2, SDD1, SOL1, TCX2, TMM, TSO1, TUBG1, YDA
